Organism: Rattus norvegicus
Source: miEAA, miRWalk GO mature

microRNAs (1):
- rno-miR-1-3p

microRNA set: GO0032465 regulation of cytokinesis
